GO term: cellular response to L-glutamate
Species: Mus musculus
Database: Gene Ontology annotations
Description: Any process that results in a change in state or activity of a cell (in terms of movement, secretion, enzyme production, gene expression, etc.) as a result of a L-glutamate(1-) stimulus.
Identifier: GO:1905232
Parent terms: is a cellular response to amino acid stimulus; is a cellular response to nitrogen compound; is a cellular response to oxygen-containing compound; is a response to L-glutamate
Aspect: biological process
Evidence codes: IEA electronic annotation; ISO sequence orthology

Genes annotated directly (2):
- Hpca (hippocalcin): involved in, ISO
- Lmnb1 (lamin B1): involved in, ISO

Genes annotated directly: involved in, ISO; IEA (4):
- Amigo1 (adhesion molecule with Ig like domain 1)
- Fyn (Fyn proto-oncogene, Src family tyrosine kinase)
- Grin2d (glutamate receptor, ionotropic, NMDA2D (epsilon 4))
- Prkn (parkin RBR E3 ubiquitin protein ligase)
